Oral Ulcer
Homo sapiens, Enrichr library DisGeNET

Set type: genes associated with a disease
Resource: https://www.disgenet.org

Genes (30):
C4A, CAT, CCR1, CSF3, DCLRE1C, EDN1, ELANE, ERAP1, FAS, FCGR2A, HLA-B, HLA-DRB1, IL10, IL12A, IL12A-AS1, IL21, IL23R, IL7R, ITGAM, KLRC4, LEP, MEFV, PTPRC, SLC37A4, SLC46A1,
STAT4, TLR4, TNF, UBAC2, VEGFA
